# acute monocytic leukemia

Organism: Homo sapiens
Source: Rat Genome Database disease ontology annotations
Evidence codes: EXP inferred from experiment; IAGP association of genotype and phenotype

A monocytic leukemia where the majority of monocytic cells are promonocytes.

Genes annotated directly (3):
- KMT2A (lysine methyltransferase 2A): EXP from CTD PMID:8282816
- DNMT3A (DNA methyltransferase 3 alpha): EXP from CTD PMID:21399634
- MLLT10 (MLLT10 histone lysine methyltransferase DOT1L cofactor): IAGP PMID:7662954

Identifier: DOID:8864
Synonyms: acute monoblastic leukemia; acute monoblastic leukemia and acute monocytic leukemia; acute monoblastic leukemias; acute monocytic leukaemia; acute monocytic leukaemia without mention of remission; acute monocytic leukemia, FAB M5
Parent terms: is a monocytic leukemia; is a acute myeloid leukemia
